Gene set: cell surface receptor protein tyrosine kinase signaling pathway
Species: Homo sapiens
Database: Harmonizome dataset GO Biological Process Annotations 2025
Link: http://amigo.geneontology.org/amigo/term/GO:0007169
Set type: biological process
Association: gene-biological process associations from curated gene annotations
Measurement: association by literature curation

Genes (297):
GHR, CSHL1, STXBP4, SORBS1, EFNA1, FGF19, EFNA5, DOK5, FGF7, EFNB2, EFNB1, FER, ERBB3, BDNF, IRS1, EFNB3, ARHGEF28, PTK6, CDK5R1, FGF21, CD8B, SHOC2, MAPKAPK2, PDGFRA, NGF,
DOK6, PTK2B, COL4A6, INSRR, INSR, CRK, C2CD5, NFATC4, PTPRJ, SYNGAP1, BDKRB2, IGF2, GFRA1, PRKD2, SH2B2, PKN1, IRS4, CLNK, FGF17, FGF1, FGF4, MAPK1, EPHA7, BLK, VEGFB,
FIBP, DDIT4, TSC2, SHC4, RAPGEF2, BCAR1, FGF18, MYO1E, IDE, FGF6, EPHA5, CNKSR1, ALK, VEGFC, SIPA1L1, CD4, CSH2, KALRN, PDK2, GRB7, ANKS1B, EPHA6, MVP, NTRK3, ALKAL2,
FGF3, LYN, JAK2, RYK, EPHB3, CHRNA3, ERBB4, IRS2, FGFR1, SAMD10, FGF12, UBASH3B, FGF9, LCK, NRG1, ARHGEF7, MTCL2, EFNA4, NUS1, EIF2AK3, TRIM71, KIT, PTPN2, CD8A, PLCB1,
SHC1, FLT1, CSH1, SHCBP1, FGF22, RHOQ, HAP1, FLRT2, AXL, NGEF, PILRB, SRC, DOK4, IGF1, RGS14, GIGYF2, SAMD12, GFRA2, PXDN, INS, GRB2, GPLD1, PTPN11, FGF8, FOXC2,
MMP9, MAPKAPK3, FLT3, AKT2, FGF5, DDR2, IGF1R, MUC20, BCAR3, NR4A3, FOXO1, AKT1, PDGFA, VEGFD, GIGYF1, NCK1, EFNA3, DOK1, PDGFB, NTRK2, RELA, EFS, PIK3C2A, FRS3, PIGU,
VAV1, ANGPT2, FGR, ZNF106, CD3E, PSPN, PIK3R2, EPHB1, ANGPTL1, RAB14, CASS4, CAV2, TIAM1, SH2D6, ERBB2, MMP2, MPZL1, PLAT, SLC39A14, FGF14, PIK3R3, FGFR3, CSF1, SHC3, FGF23,
NAMPT, EPHB6, EPHA2, MST1R, FGF10, AHI1, PDK4, GH2, EPHB4, POLR1G, EPHA1, TEK, VAV2, ROS1, RET, GSK3B, HCK, RNASE1, FLRT3, MUSK, SULF2, CHN1, NRTN, SHC2, ABI1,
CSF1R, COL4A2, EFNA2, SRMS, CHURC1, FOXO4, PGF, RARRES2, KL, RORA, GRB14, NTF4, PROC, STAT3, SOCS2, EPHA4, PKN2, MTSS1, BLNK, FRS2, EPHA8, ANGPT1, NRP1, FGF20, EPHA10,
HSPB1, PRKD1, GSK3A, KIF16B, FYN, TIE1, STMN1, NTRK1, CSF2RA, PTPRG, APPL1, ANKS1A, FOXC1, DOK2, IL31RA, ARTN, DDR1, ALKAL1, FGF13, GH1, FGFR4, PIK3CA, STAP1, CASP3, NTF3,
PRLR, FGFR2, EPHB2, FGF16, CEP57, PTK2, PIK3CB, FLT4, GRB10, ADRB2, SOCS4, SORT1, TYRO3, RAPGEF1, ZFYVE27, GALNT3, LCP2, SULF1, CLSTN1, SOS1, PHIP, MERTK, MAPK14, PDGFC, GFRA4,
FRK, NCK2, GFRA3, LTK, PIK3R1, VEGFA, DOCK3, PDGFD, PTPRT, FLRT1, GDNF, EPHA3, XBP1, SLTM, YES1, KDR, CD7, NEDD9, BAIAP2, PDGFRB, DOK3, AP3S1
